Cerebellar cortical atrophy
Homo sapiens, Human Phenotype Ontology gene annotations

Atrophy (wasting) of the cerebellar cortex.

Identifier: HP:0008278
Synonyms: Cerebellar cortex degeneration
Parent terms: is a Cerebellar atrophy

Genes with this phenotype in their diseases (9):
- ITPR1 (inositol 1,4,5-trisphosphate receptor type 1): spinocerebellar ataxia type 15/16 (OMIM:606658, 9/9)
- KDM6B (lysine demethylase 6B): neurodevelopmental disorder with coarse facies and mild distal skeletal abnormalities (OMIM:618505, 1/1)
- LONP1 (lon peptidase 1, mitochondrial): CODAS syndrome (OMIM:600373, 1/1)
- PLAA (phospholipase A2 activating protein): PLAA-associated neurodevelopmental disorder (ORPHA:521426, frequent)
- SC5D (sterol-C5-desaturase): Lathosterolosis (ORPHA:46059, frequent)
- SIL1 (SIL1 nucleotide exchange factor): Marinesco-Sjogren syndrome (OMIM:248800, 19/19)
- SNF8 (SNF8 subunit of ESCRT-II): neurodevelopmental disorder plus optic atrophy (OMIM:620784, 2/4)
- TWNK (twinkle mtDNA helicase): mitochondrial DNA depletion syndrome 7 (hepatocerebral type) (OMIM:271245, 1/2)
- ZPR1 (ZPR1 zinc finger): growth restriction, hypoplastic kidneys, alopecia, and distinctive facies (OMIM:619321, 1/4)

Genes in whose patients this phenotype was looked for and not seen (1):
- SNF8 : developmental and epileptic encephalopathy 115 (OMIM:620783, 0/5)
